PD 81723
Homo sapiens, Probes & Drugs

Targets (12):
- ADORA1 (adenosine A1 receptor): allosteric modulator; biochemical pActivity 4.96; cellular pActivity 5.77
- ALDH1A1 (aldehyde dehydrogenase 1 family member A1): biochemical pActivity 5.0
- CYP1A2 (cytochrome P450 family 1 subfamily A member 2): biochemical pActivity 4.8
- CYP3A4 (cytochrome P450 family 3 subfamily A member 4): biochemical pActivity 4.9
- FBXO3 (F-box protein 3): biochemical pActivity 4.6
- FFP: biochemical pActivity 4.1
- HSD17B10 (hydroxysteroid 17-beta dehydrogenase 10): biochemical pActivity 4.5
- KMT2A (lysine methyltransferase 2A): biochemical pActivity 4.7
- LEF: biochemical pActivity 4.8
- MAPT (microtubule associated protein tau): biochemical pActivity 4.65
- MEN1 (menin 1): biochemical pActivity 4.7
- RORC (RAR related orphan receptor C): biochemical pActivity 4.5
